Organism: Homo sapiens
Source: miEAA, miRWalk GO mature

microRNAs (15):
hsa-miR-125b-5p, hsa-miR-30a-5p, hsa-miR-941, hsa-miR-26b-5p, hsa-miR-19b-3p, hsa-miR-18a-3p, hsa-miR-26a-5p, hsa-miR-31-5p, hsa-miR-484, hsa-miR-335-5p, hsa-miR-92a-3p, hsa-let-7b-5p, hsa-miR-18a-5p, hsa-miR-155-5p, hsa-miR-671-5p

microRNA set: GO0010181 fmn binding
